cellular response to vascular endothelial growth factor stimulus (GO:0035924)
Danio rerio, FishEnrichr library GO Biological Process 2018

Set type: genes annotated to a Gene Ontology biological process

Genes (11):
ccbe1, kdr, mapkapk2a, mapkapk2b, pgfb, vegfaa, vegfab, vegfba, vegfbb, vegfc, vegfd
